Sodiomyces alkalinus F11: curated Gene Ontology annotations
Source: UniProt-GOA
Evidence codes: ISS sequence or structural similarity

extracellular region (cellular component, GO:0005576)
- HFB1 (Class II hydrophobin 1): located in, ISS
